Relations of Homo sapiens TIMM17B in curated interaction databases, through Pathway Commons

TIMM17B interacts with APOO (BioGRID) [PMID 32877691]; APP (BioGRID) [PMID 21832049]; ATN1 (IntAct) [PMID 32814053]; BRD8 (BioGRID) [PMID 31753913]; CFAP206 (HPRD) [PMID 16189514]; CFTR (IntAct) [PMID 36012204]; CIDEB (IntAct/BioGRID) [PMID 32296183]; CLEC16A (BioGRID) [PMID 36538041]; COX4I1 (BioGRID) [PMID 34079125]; CREB3 (IntAct/BioGRID) [PMID 21516116]; CRYAA (IntAct) [PMID 32814053]; DNAJC15 (IntAct/BioGRID) [PMID 23263864]; DUSP19 (BioGRID) [PMID 27432908]; DUSP21 (BioGRID) [PMID 27432908]; DUSP22 (BioGRID) [PMID 27432908]; DUSP23 (BioGRID) [PMID 27432908]; DUSP6 (BioGRID) [PMID 27432908]; DUSP7 (BioGRID) [PMID 28675297]; DYNC1H1 (IntAct) [PMID 32814053]; EGLN3 (BioGRID) [PMID 26972000]; F13A1 (IntAct) [PMID 32814053]; FAF2 (BioGRID) [PMID 22939629, 26389662]; FGFR3 (IntAct) [PMID 32814053]; GIPC1 (IntAct) [PMID 32814053]; GRIN2C (IntAct) [PMID 32814053].
TIMM17B interacts with GRN (IntAct) [PMID 32814053]; GSN (IntAct) [PMID 32814053]; HEATR3 (BioGRID) [PMID 35271311]; HNF4A (BIND) [PMID 14988562]; HSPB1 (IntAct) [PMID 32814053]; IFT70B (IntAct/BioGRID) [PMID 27173435]; IMMP1L (IntAct/BioGRID) [PMID 31617661]; KCNK3 (IntAct) [PMID 36012204]; KIF1B (IntAct) [PMID 32814053]; LMBR1L (BioGRID) [PMID 31073040]; MPC2 (IntAct/BioGRID) [PMID 32296183]; MRPL32 (BioGRID) [PMID 22939629]; MYG1 (IntAct) [PMID 32296183]; PAK1 (IntAct) [PMID 32814053]; PAM16 (IntAct/BioGRID) [PMID 23263864]; PARL (IntAct/BioGRID) [PMID 31617661]; PHB2 (BioGRID) [PMID 34079125]; PLEKHA4 (BioGRID) [PMID 31091453]; PRKAG3 (BioGRID) [PMID 31900314]; RHBDD2 (IntAct/BioGRID) [PMID 32296183]; RHOG (BioGRID) [PMID 31871319]; RMDN3 (BioGRID) [PMID 22939629]; RND1 (HPRD) [PMID 11940653]; RND2 (HPRD) [PMID 11940653]; RND3 (HPRD) [PMID 11940653].
TIMM17B interacts with RNF11 (IntAct) [PMID 32814053]; SFXN1 (BioGRID) [PMID 34079125]; SLX1A (IntAct/BioGRID) [PMID 19596235]; SLX1B (IntAct/BioGRID) [PMID 19596235]; SRSF5 (BioGRID) [PMID 22939629]; TEX44 (IntAct/BioGRID) [PMID 32296183]; TIMM23 (IntAct/BioGRID/HPRD) [PMID 10339406, 23263864, 32296183]; TIMM50 (IntAct/BioGRID) [PMID 23263864]; TOMM20 (BioGRID) [PMID 22939629]; TRAF2 (HPRD) [PMID 16189514]; TRIM55 (IntAct/BioGRID) [PMID 31391242]; TRIM63 (IntAct/BioGRID) [PMID 31391242]; UBQLN1 (IntAct) [PMID 32814053]; WFS1 (IntAct) [PMID 32814053]; ZFYVE9 (HPRD) [PMID 15231748].
TIMM17B is in a complex with DNAJC15 (IntAct) [PMID 10339406, 14681455, 32074073]; DNAJC19 (IntAct) [PMID 10339406, 14681455, 32074073]; GRPEL1 (IntAct) [PMID 10339406, 14681455, 32074073]; GRPEL2 (IntAct) [PMID 10339406, 14681455, 32074073]; HSPA9 (IntAct) [PMID 10339406, 14681455, 32074073]; PAM16 (IntAct) [PMID 10339406, 14681455, 32074073]; ROMO1 (IntAct) [PMID 10339406, 14681455, 32074073]; TIMM17A (CORUM) [PMID 10339406]; TIMM21 (IntAct) [PMID 10339406, 14681455, 32074073]; TIMM23 (IntAct/CORUM) [PMID 10339406, 14681455, 24315374, 32074073]; TIMM44 (IntAct/CORUM) [PMID 10339406, 14681455, 32074073]; TIMM50 (IntAct) [PMID 10339406, 14681455, 32074073].